BL1052 (N4BP2)
Homo sapiens, Harmonizome dataset NURSA Protein Complexes

Set type: protein complex
Association: protein-protein complex associations by identification of protein in complex recovered using IP-MS
Measurement: protein complex by immuno-precipitation followed by mass spectrometry

Genes (344):
ACAP2, ACTB, ACTL6A, AHNAK, AKAP8, AKAP8L, ALDOA, ALYREF, ANP32A, ANXA1, ANXA11, ANXA2, ARAF, ARFGEF2, ARHGAP1, ARNT, ASH2L, ATE1, ATXN10, ATXN2L, BAG2, BAZ1A, BMAL1, BOD1, BUB3,
C4A, CAD, CAPRIN1, CASP8AP2, CBFA2T2, CCAR2, CCT2, CCT3, CCT4, CCT5, CCT7, CCT8, CDK18, CFL2, CHERP, CLTA, CLTC, CNOT7, COIL, COPZ1, CPSF6, CPSF7, CSNK1A1, CUL5, CXXC1,
CYP3A43, DARS1, DCD, DDB1, DDX17, DDX20, DDX21, DDX41, DDX46, DDX5, DHX15, DHX9, DIDO1, DKC1, DNAJA1, DSP, DYNLL2, E4F1, EEF1A1, EEF1A2, EEF1D, EEF1E1, EEF1G, EEF2, EFTUD2,
EIF2S1, EIF2S2, EIF2S3, EIF3E, EIF3L, EIF4A1, EIF4A2, EIF4A3, EIF4E2, ELL, ENO1, EPRS1, EXOSC1, EXOSC10, EXOSC4, EXOSC6, FHL3, FIP1L1, FLYWCH1, FOXK1, G3BP2, GATAD2A, GCN1, GEMIN4, GIGYF2,
GON4L, GSE1, GTF2I, GTF3C1, H1-3, H2BC3, H4C1, HCFC1, HDAC1, HDAC2, HMG20A, HMG20B, HNRNPA1, HNRNPA2B1, HNRNPAB, HNRNPC, HNRNPF, HNRNPK, HNRNPM, HNRNPR, HNRNPU, HNRNPUL1, HSP90AA1, HSP90AB1, HSP90B1,
HSPA1A, HSPA1B, HSPA1L, HSPA4L, HSPA5, HSPA6, HSPA8, HSPA9, HSPB1, HSPD1, IARS1, IFT81, ILF3, IQGAP2, KARS1, KDM1A, KIF23, KIF5C, KPNB1, LAD1, LARS1, LDHA, LIMD1, LMNA, LNX2,
LOC100131107, LSM12, LUC7L, LUC7L2, MAD1L1, MAD2L1, MAP7, MARS1, MATR3, MIF, MKI67, MTCL1, MTREX, MYBBP1A, MYCBP, MYL12B, MYL6, N4BP2, NDRG1, NMNAT1, NOLC1, NOP56, NPAT, NPM1, NUCLEOLIN,
NUDC, NUDT21, NUFIP2, NUMA1, NUP153, OTUD4, PABPC4, PARP1, PCBP1, PCBP2, PCMT1, PCMTD1, PDE3A, PEX5, PFKP, PGAM2, PHGDH, PIAS2, PLOD1, PLOD3, POLDIP3, PPP1CA, PPP1CB, PPP1CC, PPP1R10,
PRDX1, PRDX2, PRDX6, PRKAR2A, PRMT5, PROM2, PRRC2C, PTBP3, PUF60, PUM1, QARS, RAB1A, RAB5C, RABL6, RACGAP1, RANGAP1, RARS1, RASSF3, RBBP4, RBBP5, RBM10, RBM14, RBM15, RBM15B, RBM17,
RBM25, RBM39, RBMXL1, RCN1, RCOR1, RCOR3, RFC1, RFC2, RFC4, RFC5, RFX1, RIF1, RNF214, RPA2, RPL10A, RPL11, RPL13, RPL13A, RPL14, RPL15, RPL22, RPL27, RPL3, RPL31, RPL35A,
RPL4, RPL6, RPL7, RPL7A, RPL8, RPLP0, RPLP2, RPS12, RPS14, RPS15A, RPS18, RPS19, RPS2, RPS25, RPS3, RPS3A, RPS4X, RPS4Y1, RPS6, RPS7, RPS8, RUVBL1, RUVBL2, S100P, SCAF11,
SEC16A, SET, SETD1B, SF3B1, SF3B2, SF3B3, SHROOM3, SLTM, SMARCA5, SMARCC2, SNRNP200, SNRPA1, SNRPB2, SNX16, SRP9, STARD9, SUGP2, SYNCRIP, TARDBP, TBC1D15, TCOF1, TCP1, TEX11, TFCP2, TFCP2L1,
TJP1, TJP2, TJP3, TOP1, TOP2A, TOP2B, TOX, TOX3, TOX4, TPR, TRA2A, TRIM16, TRIM21, TRIM28, TRIP13, TRPS1, TTLL8, TUBA1C, TUBA3E, TUBA4A, TUBB, TUBB2B, TUBB3, TUBB4B, TUBB6,
TXN, U2AF1, U2AF2, U2SURP, UBE2K, UBP1, UBR5, UGP2, VIM, WDR5, WDR82, XRCC6, YBX1, YWHAB, YWHAE, YWHAG, YWHAQ, ZBTB45, ZNF598
